Organism: Homo sapiens
Source: Harmonizome dataset CCLE Cell Line Gene Mutation Profiles
Set type: cell line
Association: gene-cell line associations by mutation of gene in cell line
Measurement: gene mutation by hybrid capture sequencing

Genes (436):
AAK1 ABCA3 ABI1 ABL2 ACACA ACVR1C ADAM12 ADAM17 ADAM22 ADAM32 ADAMTS18 ADAMTS20 ADAMTSL3 ADGRG4 ADHFE1 AFF4 AGAP2 AKAP12 AKAP6 AKAP9 AKT3 ALPK1 ALPK2 ALS2 AR
ARAF ARFGEF1 ARHGAP29 ARHGEF12 ARID1A ASPH ASTN1 ATP11A ATP13A5 AURKA AURKC AXL B3GALT6 BAP1 BAX BCL11A BCL9 BCR BICRA BIRC6 BLK BMI1 BMPR1A BMPR2 BRAF
BRCA1 BRCA2 BRCC3 BRD2 BRD4 BRSK1 BUB1 CACNA1F CASK CASP10 CASP3 CASP8 CCR6 CDC34 CDC7 CDH1 CDH3 CDK11B CDK15 CDK18 CDK4 CDK7 CDKL3 CDKL4 CERT1
CFI CHD1 CHD5 CHD8 CHD9 CHIC2 CILK1 CLK2 CLTCL1 CNTN6 CNTRL COL14A1 CPAMD8 CPNE5 CREB3L2 CREBBP CRYBG1 CSMD3 CSNK1A1 CSNK1A1L CSPP1 CTBP2 CXCR2 CXCR4 CYFIP1
CYP17A1 CYP3A4 DACH1 DCLK1 DDR1 DDX10 DDX6 DHFR DLL4 DNAH8 DNMT3B DOCK3 DPYD DST DYRK1A DYRK2 ECM1 EDN1 EIF3A EIF4A2 EIF4G1 ELAVL1 ELF4 ELK1 ELN
EP300 EPHA4 EPHA6 EPHB1 EPHB6 EPO ERBB3 ERC1 ERN1 ESR2 ETV1 EWSR1 EXT1 F8 FANCA FANCD2 FANCE FANCI FASLG FASN FBXO43 FBXW7 FES FGFR1 FIP1L1
FLI1 FLNB FOXO3 FOXO4 FSCB GCK GCNT2 GLG1 GLI1 GLYAT GRAMD1B GRIA3 GRK4 GRK5 GRK6 GRK7 GSK3B GUCY2C HAPLN1 HDAC2 HDAC6 HECW1 HERC2 HIF1A HMMR
HNF1A HSP90AA1 HSP90AB1 HSPB8 IDH2 IFNG IL17RD IL1B IL21R IL6ST ILK ING1 INSRR IRAK3 IRS1 ITGB4 ITPR2 JAG1 JARID2 JAZF1 KAT6A KAT6B KIAA1549 KLK3 KLK7
KMT2A KMT2C KSR2 KTN1 LAMA1 LATS2 LCP1 LDHA LETM2 LMNA LRP1 LRP1B LRP2 LRP6 LRRC7 MAF MAML3 MAP3K1 MAP3K14 MAP3K4 MAP3K5 MAP3K7 MAP3K8 MAPK10 MAPK3
MAPK4 MAPKAPK5 MARK2 MAST2 MASTL MCF2 MCM4 MECOM MED13L MERTK MIEN1 MLH1 MLLT6 MPPED2 MRTFA MSH2 MSH3 MSI2 MSN MTCL1 MTUS2 MUTYH MYBL2 MYC MYCN
MYH1 MYH9 MYLK MYO3A N4BP2 NCAM1 NCOA1 NCOA3 NEK3 NEK9 NF1 NF2 NFKB1 NGF NIPBL NLRP3 NLRP6 NOS2 NOS3 NOTCH3 NPAT NPM1 NPR1 NR1H2 NR3C1
NSD1 NSD2 NTRK1 NTRK3 NUAK1 NUDT11 NUMA1 NUP98 NYNRIN OBSCN OMD OXSR1 P2RX7 P4HB PAFAH1B2 PAK5 PAPPA PARP1 PARP9 PAX3 PCDH15 PCM1 PDE4DIP PDGFA PDGFB
PDGFRA PDIK1L PIK3C2G PIK3CA PIK3R4 PIP4K2A PIP4K2B PIP5K1B PKDCC PKN1 PKN3 PLCG1 PLCG2 PLD1 PLEKHA5 PLK2 PNCK POMK POU5F1B PPARD PPM1E PPP3CA PPP3R1 PRCC PRDM16
PREX2 PRG4 PRKAA2 PRKD1 PRKD3 PRKDC PSEN1 PSIP1 PTCH1 PTCH2 PTK7 PTPRD PXK RAD50 RAD51B RANBP9 RAPGEF2 RARB RASGRF1 RBL1 RECQL4 REM1 RGS22 RICTOR ROBO1
ROCK1 RPL22 RPS6KA2 RPTOR RUNX1T1 SACS SCRIB SCYL1 SCYL3 SETDB1 SHC1 SIRAL2 SKIL SLC22A3 SLCO4A1 SLK SMO SNRK SNX19 SOST SP1 SP140 SPEG SRPK1 SRPK3
STAG3 STAR STAT3 STAT5A STK31 STK40 SULF2 TAF1 TAF15 TAL1 TAOK1 TBCK TCF21 TCL6 TEC TET1 TG TGFB1 TGFB2 TGFBR2 THRAP3 TLN1 TLR3 TMEM123 TMPRSS2
TNFRSF11B TNFRSF8 TNFRSF9 TNFSF11 TNK2 TNKS2 TOP2A TP53BP1 TP53RK TP63 TPM3 TPO TRAF2 TRIB2 TRIM42 TRIO TRRAP TSC2 TSHR TTBK1 TTK TTN UBR5 UNC13C VEGFC
WLS WNK1 WNK2 WNK4 XIAP XPO5 ZBTB16 ZMYM2 ZNF217 ZNF423 ZNF608

Set: RKO
